# NSC-93392

Organism: Homo sapiens
Source: Probes & Drugs

Targets (20):
- GABRA1 (gamma-aminobutyric acid type A receptor subunit alpha1): biochemical pActivity 5.44
- GABRA2 (gamma-aminobutyric acid type A receptor subunit alpha2): biochemical pActivity 5.44
- GABRA3 (gamma-aminobutyric acid type A receptor subunit alpha3): biochemical pActivity 5.44
- GABRA4 (gamma-aminobutyric acid type A receptor subunit alpha4): biochemical pActivity 5.44
- GABRA5 (gamma-aminobutyric acid type A receptor subunit alpha5): biochemical pActivity 5.44
- GABRA6 (gamma-aminobutyric acid type A receptor subunit alpha6): biochemical pActivity 5.44
- GABRB1 (gamma-aminobutyric acid type A receptor subunit beta1): biochemical pActivity 5.44
- GABRB2 (gamma-aminobutyric acid type A receptor subunit beta2): biochemical pActivity 5.44
- GABRB3 (gamma-aminobutyric acid type A receptor subunit beta3): biochemical pActivity 5.44
- GABRD (gamma-aminobutyric acid type A receptor subunit delta): biochemical pActivity 5.44
- GABRE (gamma-aminobutyric acid type A receptor subunit epsilon): biochemical pActivity 5.44
- GABRG1 (gamma-aminobutyric acid type A receptor subunit gamma1): biochemical pActivity 5.44
- GABRG2 (gamma-aminobutyric acid type A receptor subunit gamma2): biochemical pActivity 5.44
- GABRG3 (gamma-aminobutyric acid type A receptor subunit gamma3): biochemical pActivity 5.44
- GABRP (gamma-aminobutyric acid type A receptor subunit pi): biochemical pActivity 5.44
- GABRQ (gamma-aminobutyric acid type A receptor subunit theta): biochemical pActivity 5.44
- PARP1 (poly(ADP-ribose) polymerase 1): biochemical pActivity 5.0
- SKN-1: biochemical pActivity 4.76
- TNKS (tankyrase): biochemical pActivity 6.55
- TNKS2 (tankyrase 2): biochemical pActivity 5.96
